Organism: Homo sapiens
Source: miEAA, GO Annotations mature

microRNAs (3):
hsa-miR-200c-3p, hsa-miR-208a-3p, hsa-miR-208b-3p

microRNA set: negative regulation of calcium ion import across plasma membrane (GO:1905949)
